Organism: Bos taurus
Source: Gene Ontology annotations
Aspect: biological process
Evidence codes: IEA electronic annotation

Genes annotated directly: involved in, IEA (5):
- CAV2 (caveolin 2)
- CHMP3 (charged multivesicular body protein 3)
- LOC786363 (tumor susceptibility gene 101 protein)
- VPS37B (VPS37B subunit of ESCRT-I)
- VPS4A (vacuolar protein sorting 4 homolog A)

Further genes annotated to more specific terms (7):
ARL8B, CHMP1B, CHMP4A, CHMP4C, CHMP5, CHMP6, VPS4B

GO term: viral release from host cell
The dissemination of mature viral particles from a host cell, e.g. by cell lysis or the budding of virus particles from the cell membrane.
Identifier: GO:0019076
Synonyms: release of virus from host; viral exit; viral release; viral shedding; virus exit from host cell
Parent terms: is a viral process; is a exit from host cell; part of viral life cycle
Child terms with annotated genes: non-lytic viral release (9)
